Transcription factor: BORCS8-MEF2B (BORCS8-MEF2B readthrough)
Species: Homo sapiens
Database: ChEA3 tissue library, liver
Content: genes co-expressed with the factor in samples of this tissue

Co-expressed genes (300):
MAP3K10, CACTIN, SIRT6, ZNF865, SCAF1, ZNF777, NDOR1, NELFB, FRS3, ABHD16B, DDX54, ZC3H18, DCAF15, ZNF628, MAP2K2, TSSK6, DGKZ, RAB35, ZMYND19, SART1, MYBBP1A, ZBTB12, GSK3A, SETD1A, ZNF213,
ATP13A1, WIZ, TAF6, NOC2L, ZNF282, GJD3, PPP6R1, VARS1, INTS1, CSNK1G2, GATAD2A, SSBP4, DHX37, RAVER1, U2AF2, AP5Z1, EVI5L, CIZ1, ZNF579, PIAS4, DDX49, AXIN1, GTF2F1, GMEB2, PKN1,
CCDC102A, MYPOP, ALYREF, TBC1D10B, NACC1, FBRSL1, ZNF668, ZNF319, MAFG, SF3A2, MED15, ESS2, UBALD2, EIF3G, CAPN15, CENPB, SMPD4, TRIM28, DDA1, TRMT61A, MAP7D1, CCDC137, APC2, CTB-50L17.10, ZNF775,
MAP1S, PITPNM1, MINK1, ZNF646, RPS6KA4, SH3GL1, ATF6B, MED26, CHERP, SBF1, REXO4, IRAK1, PELP1, ZNF598, PRPF19, XAB2, FLYWCH2, SENP3, PPP1R37, BICRA, DHX34, DHX16, VPS18, DHX30, ANAPC2,
NAIF1, RFX1, KLF16, CCDC71, FTSJ3, MIIP, ZDHHC8, ZNF787, KATNB1, KHSRP, AGAP3, UPF1, RBM42, PDAP1, C19orf47, CARM1, RABEP2, NOL6, SHKBP1, TSC22D4, RNF31, HNRNPUL1, HPS6, USP5, BOP1,
SNAPC4, MED25, ZNF653, PLCB3, BRMS1, TMEM250, FARSA, DCTN1, ATAD3A, FBXO46, BTBD2, KLC2, LIMK1, FBRS, SAMD4B, ZNF296, CAPN10, BAG6, KLHL17, SRM, DVL1, IPO4, GAS2L1, ABCF1, TBL3,
SPINDOC, CUEDC1, PIP5K1C, SNX12, HDAC5, MAP2K7, NELFA, PTPN23, ABHD17A, DNAAF5, DRAP1, DOHH, LRFN1, RHBDF2, POLD1, TMEM201, TBKBP1, TNIP2, YKT6, FXR2, RNF40, DMWD, ARFGAP1, CACNB1, SH2B2,
CSNK1D, FBXL19, PPP1R14B, MED22, SGTA, BRPF1, FBF1, RTEL1, CIC, NCDN, KCTD13, FKBP8, HNRNPM, TRAF7, DUSP8P5, HCFC1, MED24, ZYX, PPM1G, CTDP1, GPR137, DHX38, MAF1, FAM50A, PCNX3,
RP11-958N24.1, ERF, HSD17B1P1, NSMF, UNKL, SAMD1, MEF2B, TIGD5, PLEC, LSM14B, TAOK2, SNX8, STK11IP, LONP1, STRN4, CD2BP2, ARHGDIA, PRX, PPAN-P2RY11, CDK11B, RECQL4, REXO1, CHMP4B, KMT5C, SLC12A9,
AKT1S1, RABL6, CCDC124, SPATA2, CEP131, SAP130, ZNF335, PTBP1, EHMT2, CHTF18, MAPK7, KIF7, E4F1, ANKRD13B, TFPT, PLEKHM2, INO80B, CCDC9, NCOR2, TFE3, C11orf68, UBA52, STX5, SCX, NCKAP5L,
MLLT1, BRF1, CTU2, GNB2, ARHGAP39, TRIM65, ATAD3B, PSMD3, TSSK5P, POLRMT, CLCN7, AATF, FLYWCH1, PSMC3IP, MTA1, MICALL1, GNA12, TTC7A, RRS1, CTBP1, GPATCH3, ZNF707, TOR4A, MAU2, MEX3D,
DUX4L50, STX10, GMIP, XRCC3, ZDHHC18, SLX9, CBX4, TRMT1, CCDC97, SIX5, SCRIB, CPSF1, TBC1D25, VAX2, RNF44, ENTREP3, MPP3, BORCS6, HOMER3, PIK3R2, ZNF746, HMGXB3, DAPK3, GRK6, INTS5
